Organism: Homo sapiens
Source: Gene Ontology annotations
Aspect: biological process
Evidence codes: IDA direct assay; IEA electronic annotation; ISS sequence or structural similarity

Genes annotated directly (2):
- BMAL1 (basic helix-loop-helix ARNT like 1): involved in, ISS
- PHB1 (prohibitin 1): involved in, IDA PMID:16964284

Genes annotated directly: involved in, ISS; IEA (4):
- PER1 (period circadian regulator 1)
- CRY2 (cryptochrome circadian regulator 2)
- CRY1 (cryptochrome circadian regulator 1)
- CLOCK (clock circadian regulator)

GO term: negative regulation of nuclear receptor-mediated glucocorticoid signaling pathway
Any process that stops, prevents or reduces the frequency, rate or extent of nuclear receptor-mediated glucocorticoid signaling pathway.
Identifier: GO:2000323
Synonyms: negative regulation of glucocorticoid receptor signaling pathway; negative regulation of glucocorticoid receptor signalling pathway
Parent terms: is a negative regulation of intracellular steroid hormone receptor signaling pathway; is a regulation of nuclear receptor-mediated glucocorticoid signaling pathway
Regulates: negatively regulates nuclear receptor-mediated glucocorticoid signaling pathway
